GO term: killing of cells of another organism
Species: Dictyostelium discoideum
Database: Gene Ontology annotations
Description: Any process in an organism that results in the killing of cells of another organism, including in some cases the death of the other organism. Killing here refers to the induction of death in one cell by another cell, not cell-autonomous death due to internal or other environmental conditions.
Identifier: GO:0031640
Synonyms: killing of cells of other organism
Parent terms: is a cell killing; is a disruption of cell in another organism
Child terms with annotated genes: symbiont-mediated killing of host cell (6)
Aspect: biological process
Evidence codes: IDA direct assay

Genes annotated directly (3):
- alyL (amy family lysozyme-like protein): involved in, IDA (part of cellular defense response; occurs in extracellular region) PMID:38017607
- noxA (flavocytochrome b large subunit): involved in, IDA (part of cellular defense response; occurs in extracellular region) PMID:38017607
- sapA (saposin A): involved in, IDA (part of cellular response to starvation; part of cellular defense response; occurs in extracellular region) PMID:38017607

Further genes annotated to more specific terms (6):
DDB_G0277083, DDB_G0277097, DDB_G0279523, DDB_G0283125, DDB_G0289249, DDB_G0293578
